Organism: Homo sapiens
Source: Harmonizome dataset GO Molecular Function Annotations 2023
Set type: molecular function
Association: gene-molecular function associations from curated gene annotations
Measurement: association by literature curation

Genes (74):
- ATP5IF1 (ATP synthase inhibitory factor subunit 1)
- DNAJC10 (DnaJ heat shock protein family (Hsp40) member C10)
- TUNAR (transmembrane neural differentiation associated intracellular calcium regulator)
- FBL (fibrillarin rRNA 2'-O-methyltransferase)
- ESR1 (estrogen receptor 1)
- PPP3CA (protein phosphatase 3 catalytic subunit alpha)
- RALB (RAS like proto-oncogene B)
- SRC (SRC proto-oncogene, non-receptor tyrosine kinase)
- SNTA1 (syntrophin alpha 1)
- BBC3 (BCL2 binding component 3)
- ALDOB (aldolase, fructose-bisphosphate B)
- NKD2 (NKD inhibitor of Wnt signaling pathway 2)
- NCSTN (nicastrin)
- ATP6V1G3 (ATPase H+ transporting V1 subunit G3)
- USP25 (ubiquitin specific peptidase 25)
- RDX (radixin)
- VCPKMT (valosin containing protein lysine methyltransferase)
- LCK (LCK proto-oncogene, Src family tyrosine kinase)
- ATP1B1 (ATPase Na+/K+ transporting subunit beta 1)
- ANK2 (ankyrin 2)
- EGFR (epidermal growth factor receptor)
- WFS1 (wolframin ER transmembrane glycoprotein)
- PDE4D (phosphodiesterase 4D)
- ATP6V0A2 (ATPase H+ transporting V0 subunit a2)
- AKR1B1 (aldo-keto reductase family 1 member B)
- TMTC4 (transmembrane O-mannosyltransferase targeting cadherins 4)
- CLPP (caseinolytic mitochondrial matrix peptidase proteolytic subunit)
- DERL1 (derlin 1)
- ZNHIT6 (zinc finger HIT-type containing 6)
- SLC2A13 (solute carrier family 2 member 13)
- PSEN1 (presenilin 1)
- PKD2 (polycystin 2, transient receptor potential cation channel)
- SLN (sarcolipin)
- PGR (progesterone receptor)
- PTPN3 (protein tyrosine phosphatase non-receptor type 3)
- TOR1AIP2 (torsin 1A interacting protein 2)
- ATP1B2 (ATPase Na+/K+ transporting subunit beta 2)
- DNAJB1 (DnaJ heat shock protein family (Hsp40) member B1)
- SVIP (small VCP interacting protein)
- SYVN1 (synoviolin 1)
- PIH1D1 (PIH1 domain containing 1)
- ABCA1 (ATP binding cassette subfamily A member 1)
- PEX19 (peroxisomal biogenesis factor 19)
- NOP58 (NOP58 ribonucleoprotein)
- METTL21A (methyltransferase 21A, HSPA lysine)
- EZR (ezrin)
- SLC26A9 (solute carrier family 26 member 9)
- SELENOS (selenoprotein S)
- GABARAPL2 (GABA type A receptor associated protein like 2)
- TOR1AIP1 (torsin 1A interacting protein 1)
- ANK1 (ankyrin 1)
- HRC (histidine rich calcium binding protein)
- TCIRG1 (T cell immune regulator 1, ATPase H+ transporting V0 subunit a3)
- NR1H2 (nuclear receptor subfamily 1 group H member 2)
- CHMP4A (charged multivesicular body protein 4A)
- TMEM106B (transmembrane protein 106B)
- RALA (RAS like proto-oncogene A)
- TAF9 (TATA-box binding protein associated factor 9)
- SNU13 (small nuclear ribonucleoprotein 13)
- ATP6V1G1 (ATPase H+ transporting V1 subunit G1)
- ATP1B3 (ATPase Na+/K+ transporting subunit beta 3)
- ATXN3 (ataxin 3)
- PEX26 (peroxisomal biogenesis factor 26)
- BRSK2 (BR serine/threonine kinase 2)
- SNX10 (sorting nexin 10)
- S100A1 (S100 calcium binding protein A1)
- PLN (phospholamban)
- ATP6V0A1 (ATPase H+ transporting V0 subunit a1)
- UBXN1 (UBX domain protein 1)
- ATP6V0A4 (ATPase H+ transporting V0 subunit a4)
- TRPC1 (transient receptor potential cation channel subfamily C member 1)
- NUFIP1 (nuclear FMR1 interacting protein 1)
- CAV1 (caveolin 1)
- ATP6V1E1 (ATPase H+ transporting V1 subunit E1)

Gene set: ATPase binding
Interacting selectively and non-covalently with an ATPase, any enzyme that catalyzes the hydrolysis of ATP. (Gene Ontology, GO_0051117)
Link: http://amigo.geneontology.org/amigo/term/GO:0051117
